Golgi-associated vesicle
Xenopus tropicalis, Gene Ontology annotations

Any vesicle associated with the Golgi complex and involved in mediating transport within the Golgi or between the Golgi and other parts of the cell.

Identifier: GO:0005798
Parent terms: is a cytoplasmic vesicle
Child terms with annotated genes: COPI-coated vesicle (15); trans-Golgi network transport vesicle (27); Golgi-associated vesicle membrane (34)
Aspect: cellular component
Evidence codes: IBA biological aspect of ancestor; IEA electronic annotation

Genes annotated directly (3):
- chic2 (cysteine rich hydrophobic domain 2): is active in, IBA
- app (amyloid beta precursor protein): located in, IEA
- map6 (microtubule associated protein 6): is active in, IBA

Further genes annotated to more specific terms (45):
aftph ap1b1 ap1g1 ap1g2 ap1m1 ap1m2 ap1s1 ap1s2 ap1s3 ap2b1 arcn1 clta cltb cltc cltcl1 copa copb1 copb2 cope copg1 copg2 copz1 copz2 dipk2a gopc
kdelr1 kdelr2 kdelr3 rab12 rab13 rab23 rab27a rab27b rab37 rab8a rab8b rassf10 slc18a3 spg21 sppl2a sppl2b sppl3 synrg tmed7 vma22
